# lateral part of the isB

Organism: Mus musculus (genes given as human orthologs)
Source: Harmonizome dataset Allen Brain Atlas Adult Mouse Brain Tissue Gene Expression Profiles
Set type: tissue
Association: gene-tissue associations by differential expression of gene across tissues
Measurement: gene expression by in situ hybridization

High expression (77):
TPH2, PTGER2, SLC6A4, SLC37A2, EVA1C, PLCXD3, PAFAH1B3, FAM169A, CDC6, EN1, TEDDM1, SLC17A8, SEC24A, MCEMP1, EXD1, SLC22A3, CCL28, HMGCLL1, AWAT2, GLTPD2, GCH1, FGD5, ALDH1A1, HK1, ALDOC,
RPL12, SLC10A4, MBD5, UMOD, TMC1, SPX, DDC, GLYCTK, SLC9B2, PDILT, H2BW2, GJD3, SLC18A2, PAX5, KLF11, MANSC4, SLC35H1, ARMCX6, SLC10A2, FOXA1, FAM184A, SLC6A3, MAOB, CNTN1, LIX1,
HTR1A, RIGI, SLC46A2, CLCN5, GUCY2C, PALS1, ESR2, EEF1E1, RCAN3, FEN1, PCDHAC1, RIMKLB, CCDC89, CHRNB3, PLEKHG4, BLOC1S6, RRAGA, BPNT1, AGTR2, ERAP1, TVP23A, DNAJC12, HDAC6, LMLN, AGPAT4,
KRT4, MVD

Low expression (96):
- GLIPR2 (GLI pathogenesis related 2)
- IFI44L (interferon induced protein 44 like)
- COX7A1 (cytochrome c oxidase subunit 7A1)
- C6orf15 (chromosome 6 open reading frame 15)
- GCFC2 (GC-rich sequence DNA-binding factor 2)
- CBR4 (carbonyl reductase 4)
- HOXB3 (homeobox B3)
- SLC16A8 (solute carrier family 16 member 8)
- GTF2A1 (general transcription factor IIA subunit 1)
- GNA14 (G protein subunit alpha 14)
- SYCP1 (synaptonemal complex protein 1)
- KCNV1 (potassium voltage-gated channel modifier subfamily V member 1)
- HSCB (HscB mitochondrial iron-sulfur cluster cochaperone)
- ADAMTS15 (ADAM metallopeptidase with thrombospondin type 1 motif 15)
- CUZD1 (CUB and zona pellucida like domains 1)
- IGFBP1 (insulin like growth factor binding protein 1)
- ALPI (alkaline phosphatase, intestinal)
- SKA1 (spindle and kinetochore associated complex subunit 1)
- JAM2 (junctional adhesion molecule 2)
- MID1 (midline 1)
- TEX28 (testis expressed 28)
- ANTXRL (ANTXR like)
- MZF1 (myeloid zinc finger 1)
- SLC46A1 (solute carrier family 46 member 1)
- GPR15 (G protein-coupled receptor 15)
- DSCAM (DS cell adhesion molecule)
- GK (glycerol kinase)
- GPRC5A (G protein-coupled receptor class C group 5 member A)
- UGT2B7 (UDP glucuronosyltransferase family 2 member B7)
- IL5RA (interleukin 5 receptor subunit alpha)
- PHETA2 (PH domain containing endocytic trafficking adaptor 2)
- EEF2KMT (eukaryotic elongation factor 2 lysine methyltransferase)
- LY96 (lymphocyte antigen 96)
- INSRR (insulin receptor related receptor)
- SSMEM1 (serine rich single-pass membrane protein 1)
- ADAMTS8 (ADAM metallopeptidase with thrombospondin type 1 motif 8)
- CYSLTR2 (cysteinyl leukotriene receptor 2)
- SLC11A1 (solute carrier family 11 member 1)
- OXNAD1 (oxidoreductase NAD binding domain containing 1)
- CLEC4A (C-type lectin domain family 4 member A)
- ANKRD22 (ankyrin repeat domain 22)
- FAM162B (family with sequence similarity 162 member B)
- AXIN2 (axin 2)
- ADAMDEC1 (ADAM like decysin 1)
- TSGA13 (testis specific 13)
- STPG3 (sperm-tail PG-rich repeat containing 3)
- GSTK1 (glutathione S-transferase kappa 1)
- FOXR1 (forkhead box R1)
- INHBE (inhibin subunit beta E)
- SERPINB9 (serpin family B member 9)
- GZMA (granzyme A)
- ZNF605 (zinc finger protein 605)
- GKN1 (gastrokine 1)
- TP73 (tumor protein p73)
- RILPL2 (Rab interacting lysosomal protein like 2)
- PLCB2 (phospholipase C beta 2)
- VANGL1 (VANGL planar cell polarity protein 1)
- GK5 (glycerol kinase 5)
- CALHM4 (calcium homeostasis modulator family member 4)
- GPR35 (G protein-coupled receptor 35)
- TRPM8 (transient receptor potential cation channel subfamily M member 8)
- KRT36 (keratin 36)
- TENT5D (terminal nucleotidyltransferase 5D)
- OR52J3 (olfactory receptor family 52 subfamily J member 3)
- TMEM236 (transmembrane protein 236)
- IGFN1 (immunoglobulin like and fibronectin type III domain containing 1)
- CASP16P (caspase 16, pseudogene)
- HOXD13 (homeobox D13)
- NUPR2 (nuclear protein 2, transcriptional regulator)
- RILP (Rab interacting lysosomal protein)
- OR4K1 (olfactory receptor family 4 subfamily K member 1)
- CLEC4G (C-type lectin domain family 4 member G)
- LYG2 (lysozyme g2)
- LHX6 (LIM homeobox 6)
- PRR15L (proline rich 15 like)
- LBR (lamin B receptor)
- ATP10B (ATPase phospholipid transporting 10B (putative))
- PPP1R3B (protein phosphatase 1 regulatory subunit 3B)
- PI4K2B (phosphatidylinositol 4-kinase type 2 beta)
- RWDD3 (RWD domain containing 3)
- SLC66A1 (solute carrier family 66 member 1)
- HUS1B (HUS1 checkpoint clamp component B)
- CEP57L1 (centrosomal protein 57 like 1)
- CES5A (carboxylesterase 5A)
- FMO5 (flavin containing dimethylaniline monoxygenase 5)
- CHST9 (carbohydrate sulfotransferase 9)
- RAMP1 (receptor activity modifying protein 1)
- FRZB (frizzled related protein)
- CCDC122 (coiled-coil domain containing 122)
- SPATA4 (spermatogenesis associated 4)
- QRFP (pyroglutamylated RFamide peptide)
- C9orf50 (chromosome 9 open reading frame 50)
- TNS4 (tensin 4)
- UQCC6 (ubiquinol-cytochrome c reductase complex assembly factor 6)
- TNNT2 (troponin T2, cardiac type)
- IL12RB2 (interleukin 12 receptor subunit beta 2)
